Organism: Homo sapiens
Source: Harmonizome dataset CCLE Cell Line Gene CNV Profiles
Set type: cell line
Association: gene-cell line associations by copy number variation of gene across cell lines
Measurement: copy number variation by microarray

High copy number (20):
CCDC32 POTEG OR11H1 POTEM PRIMPOL LOC100134317 DUX4L4 LINC00665 OR11H2 GRM7 HIP1 OR4K1 OR4K5 OR4M1 OR4Q3 OR4K2 OR4N2 SNORA14B TOMM20 LOC283922

Low copy number (75):
- CACNG2 (calcium voltage-gated channel auxiliary subunit gamma 2)
- RARRES1 (retinoic acid receptor responder 1)
- WNK1 (WNK lysine deficient protein kinase 1)
- CHST6 (carbohydrate sulfotransferase 6)
- SLC15A5 (solute carrier family 15 member 5)
- ZNF815P (zinc finger protein 815, pseudogene)
- LATS1 (large tumor suppressor kinase 1)
- INO80D (INO80 complex subunit D)
- LINC00989 (long independently transcribed non-coding RNA 989)
- CTAGE6 (CTAGE family member 6)
- LIPA (lipase A, lysosomal acid type)
- IKBKB (inhibitor of nuclear factor kappa B kinase subunit beta)
- SHOX (SHOX homeobox)
- BLOC1S5-TXNDC5 (BLOC1S5-TXNDC5 readthrough (NMD candidate))
- LOC284395
- SHISA6 (shisa family member 6)
- CTAGE15 (CTAGE family member 15)
- TCAF1 (TRPM8 channel associated factor 1)
- LOC154761 (family with sequence similarity 115, member C pseudogene)
- PEX14 (peroxisomal biogenesis factor 14)
- ARL17B (ARF like GTPase 17B)
- ANKRD20A5P (ankyrin repeat domain 20 family member A5, pseudogene)
- NAPG (NSF attachment protein gamma)
- VAPA (VAMP associated protein A)
- CAMTA1 (calmodulin binding transcription activator 1)
- CIDEA (cell death inducing DFFA like effector a)
- MIR3156-2 (microRNA 3156-2)
- CEP76 (centrosomal protein 76)
- TCAF2 (TRPM8 channel associated factor 2)
- PTPN2 (protein tyrosine phosphatase non-receptor type 2)
- PSMG2 (proteasome assembly chaperone 2)
- AFG3L2 (AFG3 like matrix AAA peptidase subunit 2)
- TUBB6 (tubulin beta 6 class V)
- CHMP1B (charged multivesicular body protein 1B)
- CXADRP3 (CXADR pseudogene 3)
- TWSG1 (twisted gastrulation BMP signaling modulator 1)
- RALBP1 (ralA binding protein 1)
- NDUFV2 (NADH:ubiquinone oxidoreductase core subunit V2)
- CYP4F35P (cytochrome P450 family 4 subfamily F member 35, pseudogene)
- TXNDC2 (thioredoxin domain containing 2)
- RAB12 (RAB12, member RAS oncogene family)
- MIR4526 (microRNA 4526)
- POTEC (POTE ankyrin domain family member C)
- SEH1L (SEH1 like nucleoporin)
- PRELID3A (PRELI domain containing 3A)
- SPIRE1 (spire type actin nucleation factor 1)
- MPPE1 (metallophosphoesterase 1)
- PPP4R1 (protein phosphatase 4 regulatory subunit 1)
- MIR5190 (microRNA 5190)
- LDLRAD4-AS1 (LDLRAD4 antisense RNA 1)
- LOC100192426 (uncharacterized LOC100192426)
- TTTY22 (testis expressed transcript, Y-linked 22)
- CEP192 (centrosomal protein 192)
- LRMDA (leucine rich melanocyte differentiation associated)
- LRRC30 (leucine rich repeat containing 30)
- ZNF519 (zinc finger protein 519)
- GNAL (G protein subunit alpha L)
- MC5R (melanocortin 5 receptor)
- MC2R (melanocortin 2 receptor)
- ANKRD12 (ankyrin repeat domain 12)
- MTCL1 (microtubule crosslinking factor 1)
- LINC00668 (long independently transcribed non-coding RNA 668)
- ARHGAP28 (Rho GTPase activating protein 28)
- APCDD1 (APC down-regulated 1)
- FGF7P3 (fibroblast growth factor 7 pseudogene 3)
- OR51A7 (olfactory receptor family 51 subfamily A member 7)
- MIMS1 (mitochondrial inner membrane structural 1)
- TTTY20 (testis expressed transcript, Y-linked 20)
- TSPY8 (testis specific protein Y-linked 8)
- TSPY1 (testis specific protein Y-linked 1)
- ANKRD30B (ankyrin repeat domain 30B)
- RNMT (RNA guanine-7 methyltransferase)
- FAM197Y2 (family with sequence similarity 197 Y-linked member 2)
- FAM197Y5 (family with sequence similarity 197 Y-linked member 5)
- PIEZO2 (piezo type mechanosensitive ion channel component 2)

Set: OV56
cell line derived from ovary (Cancer Cell Line Encyclopedia)
